# TG(20:0/22:4(7Z,10Z,13Z,16Z)/20:4(8Z,11Z,14Z,17Z))

Organism: Homo sapiens
Source: Harmonizome dataset HMDB Metabolites of Enzymes
Set type: metabolite
Association: protein-metabolite associations by manual literature curation
Measurement: association by literature curation

Genes (34):
APOA1 APOA4 APOA5 APOB APOC3 APOE CD36 CEL CES1 CETP CPT1A CPT1B CPT2 DGAT1 DGAT2 LIPA LIPC LIPE LIPF LIPG LPL MGLL MOGAT1 MOGAT2 MOGAT3
MTTP P4HB PLB1 PNLIP PNLIPRP1 PNLIPRP2 PNPLA3 PNPLA4 SLC27A1

Link: http://www.hmdb.ca/metabolites/HMDB46044
